CD4+ T cell, Liver
Homo sapiens, CellMarker 2.0

Cell Ontology: CL:0000624
Papers: Mass cytometry reveals a distinct immunoprofile of operational tolerance in pediatric liver transplantation. Pediatric transplantation 2016 (PMID 27781378) | Single-cell atlas of hepatic T cells reveals expansion of liver-resident naive-like CD4 + T cells in primary sclerosing cholangitis. Journal of hepatology 2021 (PMID 33774059) | Single-cell RNA sequencing reveals intrahepatic and peripheral immune characteristics related to disease phases in HBV-infected patients. Gut 2022 (PMID 35361683)
Tissue: Liver
Condition: normal

Marker genes (10):
- MAL (mal, T cell differentiation protein (MAL blood group)): experiment (PMID 33774059)
- CD3: experiment (PMID 27781378)
- LTB (lymphotoxin beta): experiment (PMID 33774059)
- CD3D (CD3 delta subunit of T-cell receptor complex): experiment (PMID 35361683)
- CD4 (CD4 molecule): experiment (PMID 27781378, 35361683)
- CD45RO: experiment (PMID 33774059)
- IL-7R: experiment (PMID 33774059)
- TNFRSF4 (TNF receptor superfamily member 4): experiment (PMID 33774059)
- IL7R (interleukin 7 receptor): experiment (PMID 33774059)
- CCR7 (C-C motif chemokine receptor 7): experiment (PMID 33774059)
